GO term: protein folding chaperone
Species: Arabidopsis thaliana
Database: Gene Ontology annotations
Description: Binding to a protein or a protein-containing complex to assist the protein folding process.
Identifier: GO:0044183
Synonyms: protein binding involved in protein folding
Parent terms: is a molecular_function
Child terms with annotated genes: ATP-dependent protein folding chaperone (30)
Aspect: molecular function
Evidence codes: EXP inferred from experiment; IBA biological aspect of ancestor; IDA direct assay; IEA electronic annotation; IGI genetic interaction; IMP mutant phenotype; IPI physical interaction; ISS sequence or structural similarity; TAS traceable author statement

Genes annotated directly (20):
- AT5G07960 (asterix-like protein): enables, IEA; IBA
- AT4G29520 (nucleophosmin): enables, IDA PMID:30287478
- ycf4 (photosystem I assembly protein Ycf4): enables, TAS PMID:14645254
- AT3G03960 (TCP-1/cpn60 chaperonin family protein): enables, IDA PMID:21868675; IPI with STM PMID:21868675; IPI with TTG1 PMID:21868675
- GFA2 (gametophytic factor 2): enables, IGI with SGD:S000001878 PMID:12215516
- AT3G47650 (DnaJ/Hsp40 cysteine-rich domain superfamily protein): enables, IDA PMID:29217567; ISS; IBA
- SMP1: enables, IDA PMID:22837651; IBA
- GIP1: enables, IDA PMID:24484953
- RbcX2 (Chaperonin-like RbcX protein): enables, IDA PMID:21922322; IEA; IBA
- TWD1 (FKBP-type peptidyl-prolyl cis-trans isomerase family protein): enables, IMP PMID:35512423
- RbcX1 (Chaperonin-like RbcX protein): enables, IDA PMID:21922322; IEA; IBA
- CDF1: enables, IDA PMID:24151298; IBA
- ERD14 (Dehydrin family protein): enables, EXP PMID:18359842; EXP PMID:19121309; EXP PMID:34201246; IBA
- ycf3 (photosystem I assembly protein Ycf3): enables, TAS PMID:14645254
- ERD10 (Dehydrin family protein): enables, IDA PMID:18359842; IBA
- LAP2 (Cytosol aminopeptidase family protein): enables, IDA PMID:22493451
- CPN60B (chaperonin 60 beta): enables, IDA PMID:12668771
- AT3G53990 (Adenine nucleotide alpha hydrolases-like superfamily protein): enables, IDA PMID:26734042
- MDO1 (telomere-capping, CST complex subunit): enables, IDA PMID:27609839
- LAP1 (Cytosol aminopeptidase family protein): enables, IDA PMID:22493451

Genes annotated directly: enables, IBA (42):
- AT1G07200 (Double Clp-N motif-containing P-loop nucleoside triphosphate hydrolases superfamily protein)
- AT1G68730 (Zim17-type zinc finger protein)
- AT2G20920 (chaperone (DUF3353))
- AT2G29970 (Double Clp-N motif-containing P-loop nucleoside triphosphate hydrolases superfamily protein)
- AT2G40130 (Double Clp-N motif-containing P-loop nucleoside triphosphate hydrolases superfamily protein)
- AT3G09440 (Heat shock protein 70 (Hsp 70) family protein)
- AT3G52490 (Double Clp-N motif-containing P-loop nucleoside triphosphate hydrolases superfamily protein)
- AT3G62190 (Chaperone DnaJ-domain superfamily protein)
- AT3G62810 (complex 1 family protein / LVR family protein)
- AT4G29920 (Double Clp-N motif-containing P-loop nucleoside triphosphate hydrolases superfamily protein)
- AT4G30350 (Double Clp-N motif-containing P-loop nucleoside triphosphate hydrolases superfamily protein)
- AT4G39130 (Dehydrin family protein)
- AT5G27280 (Zim17-type zinc finger protein)
- AT5G55220 (trigger factor type chaperone family protein)
- AT5G57130 (Clp amino terminal domain-containing protein)
- AT5G57710 (Double Clp-N motif-containing P-loop nucleoside triphosphate hydrolases superfamily protein)
- AT5G57950 (26S proteasome regulatory subunit)
- BIP1 (heat shock protein 70 (Hsp 70) family protein)
- BIP2 (Heat shock protein 70 (Hsp 70) family protein)
- BIP3 (Heat shock protein 70 (Hsp 70) family protein)
- CJD1 (Chloroplast J-like domain 1)
- CLPC1 (CLPC homologue 1)
- COR47 (cold-regulated 47)
- cpHsc70-1 (chloroplast heat shock protein 70-1)
- cpHsc70-2 (chloroplast heat shock protein 70-2)
- EDA35 (temperature sensing protein-like protein)
- ERD1 (Clp ATPase)
- ERD2
- HSC70-1 (heat shock cognate protein 70-1)
- HSP70 (heat shock protein 70)
- Hsp70-2 (Heat shock protein 70 (Hsp 70) family protein)
- Hsp70b (heat shock protein 70B)
- HSP70T-2 (heat-shock protein 70T-2)
- HSP93-III (Clp ATPase)
- LEA (dehydrin LEA)
- LTI30 (dehydrin family protein)
- mtHsc70-1 (mitochondrial heat shock protein 70-1)
- MTHSC70-2 (mitochondrial HSO70 2)
- PFD1 (PREFOLDIN 1)
- RAB18
- XERO1 (dehydrin xero 1)
- ZR3 (Zim17-type zinc finger protein)

Genes annotated directly: contributes to, IBA (6):
- BAG7 (BCL-2-associated athanogene 7)
- AT3G29310 (calmodulin-binding protein-like protein)
- AT4G24330 (hypothetical protein (DUF1682))
- BAG6 (BCL-2-associated athanogene 6)
- AT5G49945 (hypothetical protein (DUF1682))
- BAG5 (BCL-2-associated athanogene 5)

Genes annotated directly: enables, IEA (5):
CPN20, CPN10, AT3G60210, CHL-CPN10, AT1G23100

Further genes annotated to more specific terms (28):
- AT1G24510 (TCP-1/cpn60 chaperonin family protein)
- AT1G33360 (ATP-dependent Clp protease)
- AT1G67760 (TCP-1/cpn60 chaperonin family protein)
- AT3G02530 (TCP-1/cpn60 chaperonin family protein)
- AT3G11830 (TCP-1/cpn60 chaperonin family protein)
- AT3G18190 (TCP-1/cpn60 chaperonin family protein)
- AT5G16070 (TCP-1/cpn60 chaperonin family protein)
- AT5G20890 (TCP-1/cpn60 chaperonin family protein)
- AT5G26360 (TCP-1/cpn60 chaperonin family protein)
- AT5G49840 (ATP-dependent Clp protease)
- CLPX (CLP protease regulatory subunit X)
- CPN60A (chaperonin-60alpha)
- Cpn60alpha2 (TCP-1/cpn60 chaperonin family protein)
- Cpn60beta2 (TCP-1/cpn60 chaperonin family protein)
- Cpn60beta3 (TCP-1/cpn60 chaperonin family protein)
- Cpn60beta4 (TCP-1/cpn60 chaperonin family protein)
- CR88 (Chaperone protein htpG family protein)
- HSP17.6A (heat shock protein 17.6A)
- HSP60 (heat shock protein 60)
- HSP60-2 (heat shock protein 60-2)
- HSP60-3A (heat shock protein 60-3A)
- HSP81-2 (heat shock protein 81-2)
- HSP81-3 (heat shock protein 81-3)
- Hsp81.4 (HEAT SHOCK PROTEIN 81.4)
- Hsp89.1 (HEAT SHOCK PROTEIN 89.1)
- HSP90.1 (heat shock-like protein)
- SHD (Chaperone protein htpG family protein)
- TCP-1 (T-complex protein 1 alpha subunit)
